Organism: Mus musculus
Source: miEAA, GO Annotations indirect mature

microRNAs (4):
- mmu-miR-467f
- mmu-miR-669m-3p
- mmu-miR-466n-3p
- mmu-miR-466f-3p

microRNA set: digestive system development (GO:0055123)
